GO term: purinergic nucleotide receptor activity
Species: Xenopus tropicalis
Database: Gene Ontology annotations
Description: Combining with a purine nucleotide and transmitting the signal from one side of the membrane to the other to initiate a change in cell activity.
Identifier: GO:0001614
Synonyms: purinoceptor; purinoreceptor
Parent terms: is a nucleotide receptor activity
Child terms with annotated genes: G protein-coupled purinergic nucleotide receptor activity (14)
Aspect: molecular function
Evidence codes: IEA electronic annotation

Genes annotated directly: enables, IEA (7):
- p2rx1 (purinergic receptor P2X, ligand gated ion channel, 1)
- p2rx2 (purinergic receptor P2X, ligand gated ion channel, 2)
- p2rx4 (purinergic receptor P2X, ligand gated ion channel, 4)
- p2rx5 (purinergic receptor P2X, ligand gated ion channel, 5)
- p2rx6 (purinergic receptor P2X 6)
- p2rx7 (purinergic receptor P2X, ligand gated ion channel, 7)
- p2rx7.2 (P2X purinoceptor 7 gene 2)

Further genes annotated to more specific terms (14):
gpr171, gpr87, LOC100489852, LOC116406441, p2ry1, p2ry11, p2ry12, p2ry13, p2ry14, p2ry2, p2ry4, p2ry6, p2ry8, ptafr
